Gene list: Spasticity mental retardation
Species: Homo sapiens
Database: Enrichr library Rare Diseases AutoRIF ARCHS4 Predictions
Set type: genes associated with a disease
Resource: https://amp.pharm.mssm.edu/geneshot/

Genes (200):
PIP5K1C, DCTN1, TBC1D9B, AKT1, TPPP, SLC4A2, ITPK1, WDR81, ABR, AP3D1, CLSTN3, PSAP, PPP6R2, PRRC2A, SBF1, MAN2B1, NUCB1, LSS, NACC1, POR, RNF40, FAM168A, YWHAG, SCAF1, USP19,
MEGF8, AGAP3, THRA, DGCR2, ATRN, PRRC2B, WBP2, TMEM127, STRN4, PI4KA, CMTR1, EPB41L3, ATP6V0A1, KLC2, SRCAP, GLUD1, RAB35, INTS1, SMG5, HCN2, SPTAN1, SLC66A2, ANKRD52, PLD3, DGKZ,
BTBD2, ANAPC2, GCN1, LAMP1, ATXN7L3, SEC61A1, RALGDS, CLUH, DYNC1H1, ATXN2L, PPP1R12C, AGPAT3, GTF3C1, ARHGEF11, PRPF8, LMTK3, ATN1, PPP1R9B, TNPO2, GAA, NCS1, SPTBN4, USP5, TTYH3, TMEM259,
HIRA, MAPK8IP3, NGEF, RAB5C, PNPLA6, GBF1, MGRN1, CAMTA2, TPCN1, ARL8A, SUPT6H, GANAB, SIN3B, GNB2, CCAR2, NCDN, USF2, PKD1, MPRIP, HTT, UPF1, PPFIA3, NDST1, MGAT4B, NOP9,
GDI1, PPP3R1, ABCD1, LONP1, TOM1L2, ABHD12, DNM1, CIC, LGI3, PTPA, DNAJC5, ZSWIM8, GRINA, SYMPK, GSK3A, FAIM2, ACAP3, PTPN23, BLTP2, KIAA0930, MGAT1, MOGS, PC, ARHGEF2, EIF4G1,
GIT1, NFE2L1, ADGRB2, LYNX1, KCNC3, RUSF1, MAN1B1, DLG4, TAOK2, INF2, SPTBN2, CDC42BPB, SENP3, CEP170B, RNF187, XAB2, ASPNAT, ALDH4A1, PHRF1, IGSF8, U2AF2, ZDHHC5, TOLLIP, APP, GRAMD4,
ZC3H7B, GAS7, BAG6, NEURL4, SLC25A23, DNM2, SDF4, PLEKHM2, KCNJ9, MAP3K10, MYO9B, TMEM63B, NCOR2, ARHGAP35, PCNX3, KDM5C, SREBF2, AMDHD2, CAMKK2, BCL2L2, ABCA2, REXO1, SIRPA, TEF, SLC27A4,
FAM168B, PDXK, ARF3, SORT1, CALM3, RPTOR, CLCN7, NACC2, CHMP4B, FBXL19, DNAJB2, ENTPD6, PLXNB2, CLPTM1, GAK, DAGLA, SUPT5H, AP1B1, MTSS2, CLIP2, MINK1, OGFR, CENPB, GNB1, MADD
